NONHSAG053105
Homo sapiens, miEAA, NPInter precursor

microRNAs (3):
- hsa-mir-6766
- hsa-mir-107
- hsa-mir-194-2
